# Lung_Dracheva07_162genes

Organism: Homo sapiens
Source: GeneSigDB
Tissue: Lung
Study organism: Human
Platform: affy_HG-U95Av2
Source paper: PMID 17161497, SuppTable11

Supplemental Table I.  Differential expression of 162 genes based on Affymetrix GeneChip analysis.

Genes (148):
- GPM6A (glycoprotein M6A)
- CACNA2D2 (calcium voltage-gated channel auxiliary subunit alpha2delta 2)
- ANOS1 (anosmin 1)
- DSP (desmoplakin)
- MAD2L1 (mitotic arrest deficient 2 like 1)
- LAD1 (ladinin 1)
- FRY (FRY microtubule binding protein)
- PLLP (plasmolipin)
- LPL (lipoprotein lipase)
- FOLR2 (folate receptor beta)
- CRYAB (crystallin alpha B)
- MAOB (monoamine oxidase B)
- BUB1B (BUB1 mitotic checkpoint serine/threonine kinase B)
- FCN1 (ficolin 1)
- RNASE4 (ribonuclease A family member 4)
- ADH1C (alcohol dehydrogenase 1C (class I), gamma polypeptide)
- MAOA (monoamine oxidase A)
- CCNB1 (cyclin B1)
- SFTPD (surfactant protein D)
- MEOX2 (mesenchyme homeobox 2)
- ZWINT (ZW10 interacting kinetochore protein)
- COL11A1 (collagen type XI alpha 1 chain)
- SPTBN1 (spectrin beta, non-erythrocytic 1)
- CLEC3B (C-type lectin domain family 3 member B)
- COL1A2 (collagen type I alpha 2 chain)
- ENG (endoglin)
- HMGA1 (high mobility group AT-hook 1)
- PITX1 (paired like homeodomain 1)
- AQP4 (aquaporin 4)
- ABCA8 (ATP binding cassette subfamily A member 8)
- STX11 (syntaxin 11)
- HYAL1 (hyaluronidase 1)
- TGFBR2 (transforming growth factor beta receptor 2)
- HOPX (HOP homeobox)
- HPGD (15-hydroxyprostaglandin dehydrogenase)
- KCNN4 (potassium calcium-activated channel subfamily N member 4)
- MACF1 (microtubule actin crosslinking factor 1)
- SLC16A4 (solute carrier family 16 member 4)
- MAGED1 (MAGE family member D1)
- ACVRL1 (activin A receptor like type 1)
- FABP5 (fatty acid binding protein 5)
- LIMK2 (LIM domain kinase 2)
- F10 (coagulation factor X)
- CES1 (carboxylesterase 1)
- LDB2 (LIM domain binding 2)
- H2AX (H2A.X variant histone)
- KIF2C (kinesin family member 2C)
- IGF2BP3 (insulin like growth factor 2 mRNA binding protein 3)
- SCNN1B (sodium channel epithelial 1 subunit beta)
- MYH11 (myosin heavy chain 11)
- TEK (TEK receptor tyrosine kinase)
- NME1-NME2 (NME1-NME2 readthrough)
- PAK1 (p21 (RAC1) activated kinase 1)
- GINS1 (GINS complex subunit 1)
- SELENBP1 (selenium binding protein 1)
- KIF11 (kinesin family member 11)
- AKAP13 (A-kinase anchoring protein 13)
- PALM2AKAP2 (PALM2 and AKAP2 fusion)
- LMNB1 (lamin B1)
- KRT6A (keratin 6A)
- GDF10 (growth differentiation factor 10)
- STARD13 (StAR related lipid transfer domain containing 13)
- AGER (advanced glycosylation end-product specific receptor)
- TOP2A (DNA topoisomerase II alpha)
- NME1 (NME/NM23 nucleoside diphosphate kinase 1)
- FMO2 (flavin containing dimethylaniline monoxygenase 2)
- SMAD6 (SMAD family member 6)
- FBLN5 (fibulin 5)
- VIPR1 (vasoactive intestinal peptide receptor 1)
- PRSS12 (serine protease 12)
- LMO2 (LIM domain only 2)
- MXRA5 (matrix remodeling associated 5)
- AOC3 (amine oxidase copper containing 3)
- VEGFD (vascular endothelial growth factor D)
- CCNE1 (cyclin E1)
- CALCRL (calcitonin receptor like receptor)
- SERPINB5 (serpin family B member 5)
- ADARB1 (adenosine deaminase RNA specific B1)
- HLX (H2.0 like homeobox)
- DLGAP5 (DLG associated protein 5)
- FCN3 (ficolin 3)
- SULF1 (sulfatase 1)
- TPX2 (TPX2 microtubule nucleation factor)
- ALOX15B (arachidonate 15-lipoxygenase type B)
- TTK (TTK protein kinase)
- TCF21 (transcription factor 21)
- FOXF1 (forkhead box F1)
- RAMP2 (receptor activity modifying protein 2)
- PCDH9 (protocadherin 9)
- MEIS1 (Meis homeobox 1)
- TYMS (thymidylate synthetase)
- THBD (thrombomodulin)
- SLC7A5 (solute carrier family 7 member 5)
- HCK (HCK proto-oncogene, Src family tyrosine kinase)
- PPBP (pro-platelet basic protein)
- WFS1 (wolframin ER transmembrane glycoprotein)
- PAICS (phosphoribosylaminoimidazole carboxylase and phosphoribosylaminoimidazolesuccinocarboxamide synthase)
- CDH5 (cadherin 5)
- PCLAF (PCNA clamp associated factor)
- LRRN3 (leucine rich repeat neuronal 3)
- UBE2C (ubiquitin conjugating enzyme E2 C)
- GRK5 (G protein-coupled receptor kinase 5)
- ALDH3B1 (aldehyde dehydrogenase 3 family member B1)
- ADH1A (alcohol dehydrogenase 1A (class I), alpha polypeptide)
- ID4 (inhibitor of DNA binding 4)
- EIF3B (eukaryotic translation initiation factor 3 subunit B)
- CLDN5 (claudin 5)
- TMT1A (thiol methyltransferase 1A)
- PTTG1 (PTTG1 regulator of sister chromatid separation, securin)
- SLC6A4 (solute carrier family 6 member 4)
- HSD17B6 (hydroxysteroid 17-beta dehydrogenase 6)
- FSCN2 (fascin actin-bundling protein 2, retinal)
- AC026271.3
- FGFR2 (fibroblast growth factor receptor 2)
- TFAP2A (transcription factor AP-2 alpha)
- FOXM1 (forkhead box M1)
- GPM6B (glycoprotein M6B)
- ERG (ETS transcription factor ERG)
- CNN1 (calponin 1)
- CFD (complement factor D)
- SEMA3B (semaphorin 3B)
- PDZD2 (PDZ domain containing 2)
- PTPRB (protein tyrosine phosphatase receptor type B)
- CDK1 (cyclin dependent kinase 1)
- CENPF (centromere protein F)
- MARCO (macrophage receptor with collagenous structure)
- FEN1 (flap structure-specific endonuclease 1)
- ACTG2 (actin gamma 2, smooth muscle)
- RASGRF1 (Ras protein specific guanine nucleotide releasing factor 1)
- PLA2G1B (phospholipase A2 group IB)
- THBS2 (thrombospondin 2)
- FAP (fibroblast activation protein alpha)
- VWF (von Willebrand factor)
- IL33 (interleukin 33)
- SPP1 (secreted phosphoprotein 1)
- ADH1B (alcohol dehydrogenase 1B (class I), beta polypeptide)
- GPRC5A (G protein-coupled receptor class C group 5 member A)
- PGC (progastricsin)
- EDNRB (endothelin receptor type B)
- DLC1 (DLC1 Rho GTPase activating protein)
- CHRDL1 (chordin like 1)
- TP63 (tumor protein p63)
- DST (dystonin)
- MFAP4 (microfibril associated protein 4)
- ADGRF5 (adhesion G protein-coupled receptor F5)
- CLDN18 (claudin 18)
- AC133561.1
- RAPGEF4 (Rap guanine nucleotide exchange factor 4)
